Organism: Arabidopsis thaliana
Source: Gene Ontology annotations
Aspect: molecular function
Evidence codes: EXP inferred from experiment; IBA biological aspect of ancestor; IDA direct assay; IEA electronic annotation; IMP mutant phenotype; ISS sequence or structural similarity; TAS traceable author statement

Genes annotated directly (12):
- PLDDELTA (phospholipase D delta): enables, IMP PMID:11706190; IDA PMID:12397060; IMP PMID:14508007; IEA; 1 more
- PLDP1 (phospholipase D P1): enables, TAS PMID:11891260; IDA PMID:28325849; IEA; IBA
- PLDALPHA3 (phospholipase D alpha 3): enables, IDA PMID:11891260; IEA; ISS; IBA
- PLDBETA2 (phospholipase D beta 2): enables, IDA PMID:9054397; IEA; ISS; IBA
- PLDALPHA2 (phospholipase D alpha 2): enables, IEA; ISS; IBA
- PLDGAMMA1 (phospholipase D gamma 1): enables, EXP PMID:10441386; EXP PMID:17098468; IDA PMID:9353280; IEA; 1 more
- PLDEPSILON (phospholipase D alpha 4): enables, IDA PMID:19143999; IEA; ISS; IBA
- PLDALPHA1 (phospholipase D alpha 1): enables, EXP PMID:10441386; IMP PMID:11500544; IDA PMID:9353280; IEA; 1 more
- PLDP2 (phospholipase D P2): enables, EXP PMID:11891260; IDA PMID:28325849; IEA; IBA
- PLDBETA1 (phospholipase D beta 1): enables, EXP PMID:10441386; TAS PMID:9054397; IDA PMID:9353280; IEA; 1 more
- PLDGAMMA2 (phospholipase D gamma 2): enables, EXP PMID:17098468; IEA; IBA
- PLDGAMMA3 (phospholipase D gamma 3): enables, IEA; IBA

GO term: D-type glycerophospholipase activity
A glycerophospholipase activity that cleaves the second phosphodiester bond between the phosphate and phospholipid, releasing a phosphatidic acid.
Identifier: GO:0004630
Synonyms: D-type phospholipase activity; phospholipase D activity
Parent terms: is a glycerophospholipase activity; is a phosphoric diester hydrolase activity
